Cell type: tuft cell, lung
Species: Homo sapiens
Database: Human Reference Atlas ASCT+B tables
Located in: lobar bronchial epithelium; segmental bronchial epithelium; subsegmental bronchial epithelium
Organ: lung

Gene markers (9):
ASCL2, CDH1, DCLK1, ELF3, EPCAM, FXYD3, POU2F3, TRPM5, TSPAN1

Protein markers (3):
- DCLK1 (doublecortin like kinase 1)
- POU2F3 (POU class 2 homeobox 3)
- TRPM5 (transient receptor potential cation channel subfamily M member 5)
